Organism: Homo sapiens
Source: GenCC gene-disease validity submissions

Genes (2):
- PTCH2 (patched 2): supportive (autosomal dominant, Orphanet) PMID:19208383
- SPECC1L (sperm antigen with calponin homology and coiled-coil domains 1 like): supportive (autosomal dominant, Orphanet) PMID:21703590

Disease: commissural facial cleft
Identifier: MONDO:0013300
